MP_ABNORMAL_VESTIBULAR_SYSTEM_PHYSIOLOGY
Mus musculus, MSigDB 2026.2.Mm, Mammalian Phenotype Ontology

any functional anomaly of the sensory system responsible for the sense of head position and movement of the body through space; such anomalies may result in impaired balance, dizziness, poor regulation of postural muscle tone and inability to detect quick movements of the head

Exact source: MP:0004742

Members (49):
Ahr, Ankfn1, Ap3d1, Atp2b2, Bloc1s5, Bloc1s6, Bmp4, Cdh23, Clrn1, Coch, Csf1, Ctnna2, Cyba, Ephb2, Eps8l2, Espn, Gfi1, Grid2, Grxcr1, Grxcr2, Hr, Ireb2, Kcna10, Kcne1, Lyst,
Mbp, Myo6, Myo7a, Nox3, Nr4a3, Otop1, Pcdh15, Pou3f4, Pou4f3, Qki, S1pr2, Slc26a4, Slc30a4, Slc4a11, Slitrk2, Slitrk6, Sobp, Sptbn4, Tmie, Tmprss3, Ush1g, Wnt1, Zic3, Zpld1
